# keratoacanthoma

Organism: Drosophila melanogaster
Source: Alliance of Genome Resources disease annotations
Evidence codes: IEA electronic annotation

A benign, non-neoplastic, usually self-limiting epithelial lesion closely resembling squamous cell carcinoma clinically and histopathologically. It occurs in solitary, multiple, and eruptive forms. The solitary and multiple forms occur on sunlight exposed areas and are identical histologically; they affect primarily white males. The eruptive form usually involves both sexes and appears as a generalized papular eruption.

Associated genes (1):
- CG8197 (uncharacterized protein): implicated via orthology, IEA based on NLRP1 (Hsa)

Further genes annotated to more specific terms (1):
- babo (baboon)

Identifier: DOID:3149
Synonyms: Keratoacanthomas
Parent terms: is a skin squamous cell carcinoma
Child terms with annotated genes: Ferguson-Smith tumor (1)
